Organism: Mus musculus
Source: Enrichr library WikiPathways 2016
Set type: genes taking part in a curated pathway
Resource: http://www.wikipathways.org/index.php/Download_Pathways

Genes (9):
Hsd17b2, Hsd17b3, Cyp17a1, Hsd3b1, Hsd3b2, Hsd17b7, Hsd17b1, Hsd17b4, F13b

Set: Steroid Biosynthesis Mus musculus WP55
